microRNA set: ATP11B
Species: Homo sapiens
Database: miEAA, NPInter mature

microRNAs (71):
- hsa-miR-1299
- hsa-miR-106a-3p
- hsa-miR-30e-3p
- hsa-miR-618
- hsa-miR-26b-3p
- hsa-miR-30d-3p
- hsa-miR-573
- hsa-miR-29a-3p
- hsa-miR-4289
- hsa-miR-514b-3p
- hsa-miR-103a-2-5p
- hsa-miR-1257
- hsa-miR-4291
- hsa-miR-30c-1-3p
- hsa-miR-373-3p
- hsa-miR-323a-3p
- hsa-miR-877-3p
- hsa-miR-488-3p
- hsa-miR-3121-3p
- hsa-miR-513c-5p
- hsa-miR-589-3p
- hsa-miR-9-3p
- hsa-miR-221-3p
- hsa-miR-137-3p
- hsa-miR-4307
- hsa-miR-154-3p
- hsa-miR-520d-3p
- hsa-miR-29c-3p
- hsa-miR-652-3p
- hsa-miR-487a-3p
- hsa-miR-802
- hsa-miR-576-3p
- hsa-miR-141-3p
- hsa-miR-302b-3p
- hsa-miR-410-3p
- hsa-miR-519a-3p
- hsa-miR-130b-3p
- hsa-miR-519c-3p
- hsa-miR-4310
- hsa-miR-3166
- hsa-miR-26a-2-3p
- hsa-miR-20a-3p
- hsa-miR-130a-3p
- hsa-miR-1289
- hsa-miR-491-3p
- hsa-miR-185-3p
- hsa-miR-93-3p
- hsa-miR-505-3p
- hsa-miR-519b-3p
- hsa-miR-548k
- hsa-miR-219a-2-3p
- hsa-miR-381-3p
- hsa-miR-1913
- hsa-miR-301a-3p
- hsa-miR-2052
- hsa-miR-4306
- hsa-miR-30a-3p
- hsa-miR-875-3p
- hsa-miR-454-3p
- hsa-miR-374a-3p
- hsa-miR-570-3p
- hsa-miR-324-3p
- hsa-miR-4295
- hsa-miR-301b-3p
- hsa-miR-300
- hsa-miR-302d-3p
- hsa-miR-3180-3p
- hsa-miR-3143
- hsa-miR-3144-3p
- hsa-miR-302a-3p
- hsa-miR-107
